Organism: Danio rerio
Source: Alliance of Genome Resources disease annotations
Evidence codes: IEA electronic annotation

Associated genes (3):
- fgf10a (fibroblast growth factor 10a): implicated via orthology, IEA based on Fgf10 (Mmu)
- fgf10b (fibroblast growth factor 10b): implicated via orthology, IEA based on Fgf10 (Mmu)
- fgfr2 (fibroblast growth factor receptor 2): implicated via orthology, IEA based on FGFR2 (Hsa)

Disease: lacrimoauriculodentodigital syndrome 1
A syndrome that has material basis in heterozygous mutation in the tyrosine kinase domain of the FGFR2 gene on chromosome 10q26 and that is characterized by autosomal dominant inheritance of abnormalities affecting the lacrimal and salivary glands and ducts, ears, teeth and fingers and toes.
Identifier: DOID:0050331
Synonyms: Lacrimo-auriculo-dento-digital syndrome 1; LADD1; LADD Syndrome 1
Parent terms: is a autosomal dominant disease; is a LADD syndrome
